# GOBP_LIPID_MODIFICATION

Organism: Homo sapiens
Source: MSigDB 2026.2.Hs, GO biological process

lipid modification

Members (174):
KLHL25, ALOX15, DGKZ, AKT1, PRKAG2, CRAT, DGKG, ETFA, ACACB, ALOX12B, CYP3A4, MTM1, CYP4F2, ALOX15B, ACOT8, ETFB, CYP4B1, SGPP1, BDH2, IVD, TWIST1, MTMR8, CHRM5, ADH4, ECHDC2,
IMPA1, DGKH, AMACR, MTMR4, ACADVL, PLPP1, PLPPR3, PHYH, BPNT2, MTMR3, PLPPR2, SYNJ1, ADH7, LPCAT3, TYSND1, PIP4P1, INPP1, INPP5E, BPNT1, MBOAT2, ACOX1, IRS2, APPL2, PEX13, MTMR7,
ACAD10, ECI1, INPPL1, CYP4F3, CYP2E1, HADHB, HACL1, ETFDH, ACAA2, INPP5B, ACADS, APOD, CYP1A1, SAMD1, INPP5K, HSD17B4, DGKD, GCDH, SOX9, CPT1B, EPHX2, ABCD1, CYGB, PPARGC1A, HAO1,
SGPP2, CYP3A7, CPT1A, ABCD4, MBOAT7, ACADL, MTMR6, MTMR9, ADIPOR2, ECH1, RNF213, ACOX2, ABCD3, MFSD2A, ECI2, DGKB, PLA2G7, ECHDC1, PORCN, MBOAT1, DGKA, POR, HADH, INPP5D, DGKQ,
PTEN, MBOAT4, MTLN, SYNJ2, DECR1, PEX2, CYP3A5, PLPPR1, IMPA2, ETFBKMT, MLYCD, SCP2, IRS1, ACAT1, MCAT, DGKE, PLPP2, ABCB11, HADHA, FABP3, DGKI, SLC25A17, ACSM1, LONP2, DGAT2,
INPP5J, ABCD2, ACOXL, OCRL, ACAD11, INPP5A, ACADM, CYP2C8, ADIPOR1, PIP4P2, MTMR2, ALOXE3, ALOX12, DECR2, HSD17B10, PDK4, PLPP5, C1QTNF9, SACM1L, ACAA1, PLPPR5, PLPP3, CROT, CYP4V2, PPARA,
ACOX3, LEP, INPP5F, PPARD, EHHADH, CPT2, FIG4, GDF15, PLPP6, PLIN5, HAO2, MTMR1, PLPP4, ALOX5, AUH, ECHS1, AKT2, SIRT4, ADH5, C1QTNF9B, CYP4A22, HACL2, SLC27A2, ADIPOQ

Exact source: GO:0030258
